Organism: Mus musculus
Source: TFLink, small- and large-scale evidence

Targets (2188):
1810062G17Rik, 2310057M21Rik, 4931422A03Rik, 4933406P04Rik, 4933430I17Rik, 6430548M08Rik, 6430550D23Rik, A330017A19Rik, Aacs, Aasdh, Aasdhppt, Aatf, Abca17, Abca3, Abca5, Abcb9, Abcc10, Abcd1, Abce1, Abcf1, Abcf2, Abcf3, Abhd10, Abhd11, Abhd13,
Abhd18, Abhd4, Abhd5, Ablim2, Abtb1, Abtb3, Acacb, Acad10, Acad12, Acads, Acadsb, Acap3, Acat2, Acbd4, Acly, Acot13, Acp1, Acsl1, Acss2, Actn4, Actr3, Acvr1b, Acvr2b, Acy1, Adck5,
Adcy9, Adi1, Adpgk, Adrm1, Adss2, Afap1, Afg2a, Aftph, Agl, Agrn, Agtpbp1, Ahcyl1, Aimp1, Aip, Ak5, Akap1, Akap13, Akip1, Akirin1, Akirin2, Akr7a5, Akt1s1, Aldh18a1, Alg11, Alg14,
Alg6, Alg8, Alkbh4, Alms1, Als2, Amacr, Amdhd2, Amn1, Ampd2, Anapc10, Anapc13, Anapc16, Anapc2, Anapc4, Angel2, Ankra2, Ankrd10, Ankrd24, Ankrd26, Ankrd27, Ankrd28, Ankrd50, Anln, Ano10, Anxa11,
Anxa5, Ap1m1, Ap1s1, Ap2a2, Ap5z1, Apaf1, Aph1c, Api5, Apip, Appbp2, Appl2, Arf1, Arf4, Arf5, Arf6, Arfgap3, Arfgef2, Arhgap1, Arhgap10, Arhgap12, Arhgap23, Arhgap26, Arid3b, Arih1, Arl13b,
Arl14ep, Arl16, Arl3, Arl4c, Arl5b, Arl6, Arl8b, Armc6, Armc7, Armc8, Arpc1a, Arpc2, Arpc3, Arpc5, Arpc5l, Arrb2, Arrdc1, Arsa, Asap1, Asap2, Asb1, Asb6, Ascc1, Ascc2, Asf1a,
Asnsd1, Aspscr1, Asxl2, Atad3a, Atf1, Atf2, Atg13, Atg16l1, Atg3, Atg4d, Atg5, Atg7, Atic, Atm, Atmin, Atn1, Atp1a3, Atp1b3, Atp23, Atp2a3, Atp2c1, Atp5f1c, Atp5mc2, Atp5mj, Atp5pb,
Atp6v0d1, Atp6v1b2, Atp6v1f, Atp6v1g1, Atp6v1g2, Atp7a, Atp7b, Atp8a1, Atp9b, Atpsckmt, Atr, Atxn1l, Atxn2l, Atxn3, Atxn7l3, Aunip, Avl9, Axin1, Azin1, B3gat3, B4galt1, B4galt5, B9d2, Bacc1, Bach1,
Bad, Bag1, Baiap2, Banp, Bap1, Bax, Bbc3, Bbs4, BC024978, BC029722, BC049762, Bcap31, Bcas2, Bcl2l11, Bclaf1, Bclaf3, Bid, Birc2, Birc5, Birc6, Bltp1, Blvrb, Bnip2, Bnip3l, Bola3,
Bop1, Bpnt2, Brap, Brd10, Brd2, Brd4, Brf1, Bri3, Brme1, Bsg, Btbd7, Btbd8, Btg1, Btg2, Btrc, Bud31, C1galt1, C2cd2l, C2cd3, C8g, Cactin, Cacybp, Cadm1, Cage1, Camk2g,
Camkk1, Camsap2, Capn5, Capn7, Caprin2, Capza2, Capzb, Carhsp1, Carm1, Cask, Casp2, Casp8ap2, Cbl, Cbx6, Cc2d1a, Cc2d1b, Ccar1, Ccdc107, Ccdc112, Ccdc124, Ccdc126, Ccdc127, Ccdc14, Ccdc150, Ccdc171,
Ccdc186, Ccdc47, Ccdc86, Ccdc87, Ccdc92, Ccdc93, Ccdc97, Ccnd3, Ccndbp1, Ccne1, Ccnh, Ccnl1, Ccnt1, Ccnt2, Ccny, Ccp110, Ccs, Ccsap, Ccser2, Cct2, Cct5, Cct8, Cd2bp2, Cd320, Cdadc1,
Cdan1, Cdc37l1, Cdc42se2, Cdca4, Cdca5, Cdk2, Cdk20, Cdk4, Cdk7, Cdkn2b, Cdpf1, Cds2, Cdt1, Cdv3, Cebpz, Cenatac, Cenpl, Cenpp, Cenpw, Cep104, Cep120, Cep192, Cep250, Cep295, Cep55,
Cep57l1, Cep63, Cep70, Cep72, Cep78, Cep85, Cep85l, Cers5, Cert1, Ces1d, Cfap20, Cfap410, Cfap97, Cggbp1, Chac1, Chaf1b, Chchd5, Chd2, Cherp, Chfr, Chid1, Chmp1a, Chmp2a, Chmp2b, Chmp5,
Chmp7, Chordc1, Chp1, Chst12, Chsy1, Chtop, Ciao3, Cib1, Cib2, Cic, Cinp, Cirsr, Cisd1, Cisd2, Cisd3, Cks2, Clasrp, Clcn2, Clcn3, Clcn5, Clic4, Clk4, Clptm1l, Clpx, Cmip,
Cmpk2, Cmtm6, Cmtr1, Cmtr2, Cnot10, Cnot11, Cnot12, Cnot8, Cnst, Coa5, Coa6, Cog6, Cog8, Copb2, Copg1, Copg2, Cops7a, Cops8, Coro1b, Cotl1, Cox18, Cox19, Cox4i1, Cox5b, Cox5b-ps,
Cox7a2, Cpap, Cpeb2, Cplane1, Cpsf1, Cpsf3, Cpt2, Cramp1, Creb3, Crebrf, Crk, Crkl, Crocc, Crot, Crtc1, Cry2, Crybg2, Cs, Csnk1a1, Csnk1g2, Csnk1g3, Cspp1, Cstf2, Ctcf, Ctdsp2,
Ctdspl, Ctnnal1, Ctnnb1, Ctnnbl1, Ctps1, Ctr9, Ctsd, Ctu2, Cul4a, Cyb561d1, Cyb5r4, Cyfip2, Cyhr1, Cyrib, Cyth1, Dad1, Dap, Dars2, Dazap1, Dbf4, Dbi, Dcaf13, Dcaf17, Dcaf6, Dcaf8,
Dcakd, Dcph1, Dctn4, Dcun1d3, Ddb1, Ddb2, Ddhd1, Ddx10, Ddx11, Ddx17, Ddx18, Ddx20, Ddx24, Ddx41, Ddx42, Ddx51, Ddx54, Ddx55, Ddx59, Dedd, Dedd2, Dennd4b, Dennd4c, Depdc5, Dera,
Derl1, Desi1, Dffb, Dgat2, Dgcr2, Dgkd, Dgke, Dgkz, Dguok, Dhcr7, Dhdds, Dhrs1, Dhrs11, Dhrs7b, Dhx34, Dhx35, Dhx36, Dhx37, Dhx8, Dhx9, Diaph1, Dido1, Dip2a, Dlgap4, Dmac2,
Dmtf1, Dmwd, Dmxl2, Dnaaf1, Dnai1, Dnai7, Dnajb1, Dnajb9, Dnajc14, Dnajc16, Dnajc8, Dnajc9, Dnali1, Dnase2a, Dnpep, Dnttip1, Dock6, Dock9, Dok4, Dolk, Dop1b, Dot1l, Dpcd, Dpf2, Dpy19l1,
Dtwd1, Dtymk, Dusp16, Dusp4, Dusp5, Dvl1, Dxo, Dync1li1, Dynlt1, Dynlt2b, Dyrk1b, Dyrk3, Echdc1, Edem1, Edrf1, Eea1, Eef1akmt1, Eef1d, Eef2kmt, Eepd1, Efl1, Egf, Egln2, Ehd1, Ehmt1,
Ei24, Eid1, Eid2b, Eif1, Eif1a, Eif1ax, Eif2a, Eif2ak4, Eif2b2, Eif2s2, Eif3a, Eif3e, Eif3j1, Eif3k, Eif4a1, Eif4a3, Eif4e, Eif4g1, Elob, Elof1, Elp2, Elp6, Emc6, Emc7, Emc8,
Enkur, Entr1, Ep400, Epb41l2, Epg5, Epn1, Eprs1, Eps15, Eps15l1, Ercc6, Ergic2, Ergic3, Erlin2, Ern1, Erp29, Esd, Esyt2, Etfrf1, Exd1, Exoc3, Exoc7, Exoc8, Exog, Eya3, Ezh1,
F3, Faf1, Faf2, Faim, Fam107b, Fam120a, Fam151b, Fam193a, Fam219a, Fam220a, Fam227b, Fam234a, Fam241a, Fam76a, Fam8a1, Fam91a1, Fam98a, Fance, Fancl, Fastkd3, Fau, Fbp2, Fbxl21, Fbxl4, Fbxo3,
Fbxo33, Fbxo38, Fbxo43, Fbxo46, Fbxo5, Fbxw5, Fbxw7, Fcho1, Fcho2, Fdft1, Fech, Fhl4, Fignl1, Fip1l1, Fkbp1a, Fkbp3, Flna, Flnb, Flywch1, Fmnl3, Fnbp4, Fndc3a, Focad, Foxa3, Foxn2,
Foxo3, Foxred1, Fpgt, Frs3, Fstl3, Fubp3, Fzd5, Fzr1, Gak, Gale, Galns, Galr3, Gan, Ganc, Garem1, Garre1, Gatad1, Gatad2a, Gba1, Gcat, Gcc1, Gcc2, Gch1, Gdf9, Gdpgp1,
Gen1, Get1, Get4, Gfod2, Ggnbp1, Gid8, Gigyf2, Ginm1, Gins4, Git2, Gk5, Glb1l, Glmn, Glrx3, Glt28d2, Glud1, Gm10941, Gm20390, Gm20458, Gm20518, Gm21981, Gm21985, Gm27021, Gm28051, Gm29394,
Gm2a, Gm37240, Gm43552, Gm527, Gm5617, Gmcl1, Gmds, Gnai2, Gnai3, Gng5, Gnpnat1, Gns, Golga1, Golga5, Golph3, Gon7, Gopc, Gpaa1, Gpam, Gpat4, Gpatch11, Gpatch2, Gpatch2l, Gpatch8, Gpbp1,
Gpc5, Gpr137, Gpr146, Gpsm2, Grb2, Grpel2, Gss, Gtf2f1, Gtf2f2, Gtf2h5, Gtf2i, Gtf3a, Gucd1, Guk1, Gxylt1, Hacd2, Hadh, Harbi1, Haus1, Haus3, Haus4, Haus8, Hbs1l, Hccs, Hcfc1,
Hdac5, Hddc2, Heatr5b, Herc3, Herc4, Herpud1, Hexd, Hey2, Hgs, Hgsnat, Hibadh, Hif1an, Hinfp, Hint3, Hira, Hivep1, Hivep3, Hjurp, Hmgb1, Hmgn2, Hmox2, Hnrnpa2b1, Hnrnph1, Hnrnpm, Hnrnpu,
Homer3, Hps4, Hs1bp3, Hs6st1, Hsbp1, Hsdl1, Hsdl2, Hsf1, Hsp90aa1, Hspa4, Hspa4l, Hspbap1, Hspd1, Hspe1, Iah1, Icmt, Idh3a, Iffo2, Ifnar1, Ift140, Ift172, Ift25, Ikbip, Ikzf5, Ilf3,
Ilkap, Ilrun, Immp2l, Ing3, Ing5, Inhca, Inpp4a, Inpp5f, Inpp5k, Ints2, Ipmk, Ipo5, Ipp, Ippk, Iqcc, Iqck, Iqgap1, Ireb2, Isca2, Iscu, Isg20l2, Isy1, Itgb1bp1, Itm2b, Itpka,
Itprid2, Itprip, Ivns1abp, Jag1, Jkamp, Jmjd6, Josd1, Kank2, Katna1, Kazald1, Kbtbd3, Kctd10, Kctd13, Kctd5, Kctd6, Kdelr2, Kdm1a, Kdm2b, Kdm4c, Kdm5a, Khdrbs1, Kif11, Kif14, Kif16b, Kif19a,
Kif3a, Kifap3, Kifc1, Kifc2, Kifc5b, Kin, Kiz, Klc3, Klc4, Klf4, Klhdc3, Klhl12, Klhl21, Klhl28, Klhl36, Kmt2a, Knop1, Kptn, Kremen1, Kri1, Krr1, L3hypdh, Lactb2, Lamp1, Lamtor3,
Lap3, Larp4, Larp4b, Lars1, Ldaf1, Lekr1, Leng8, Lhfpl5, Lig4, Lima1, Limk2, Lin54, Litaf, Lmbr1l, Lmbrd1, Lmf1, Lnpep, Lnx2, Lonp2, Lonrf1, Lratd2, Lrch3, Lrrc14, Lrrc27, Lrrc42,
Lrrfip1, Lrriq3, Lrwd1, Lsm11, Lsm2, Lsm3, Lsm7, Lss, Ltn1, Luc7l2, Lyar, Lyrm1, Lysmd3, Lzts3, Maco1, Mad2l1, Mafk, Magohb, Malt1, Man1a, Man1b1, Map2k1, Map2k4, Map3k14, Map3k2,
Map3k9, Map4k1, Mapk14, Mapk6, Mapk7, Mapk8, Mapkap1, Mapre2, Marchf3, Marf1, Mars1, Mars2, Mast3, Mastl, Mau2, Mbd2, Mbd5, Mblac2, Mbtd1, Mcfd2, Mcm2, Mcm8, Mcoln1, Mdh2, Mdn1,
Mea1, Mecr, Med17, Med18, Med22, Med26, Med4, Med6, Mef2c, Mef2d, Meig1, Mesd, Metap1, Metap1d, Mettl22, Mettl23, Mettl25b, Mettl8, Mex3d, Mff, Mfge8, Mfn1, Mfsd1, Mfsd11, Mgat1,
Mgmt, Mia3, Micu1, Mief1, Mien1, Miga2, Mims2, Mindy2, Mink1, Mios, Mipol1, Mis18a, Mitd1, Mki67, Mknk1, Mkrn2, Mlf2, Mllt3, Mmaa, Mmd, Mms19, Mms22l, Mnd1, Mob4, Mocs2,
Morc3, Morn1, Morn5, Mospd1, Mospd3, Mpc2, Mphosph6, Mpv17l, Mpz, Mrfap1, Mrgbp, Mrpl14, Mrpl17, Mrpl2, Mrpl30, Mrpl32, Mrpl40, Mrpl45, Mrpl49, Mrpl52, Mrpl55, Mrps16, Mrps24, Mrps33, Mrps9,
Mrs2, Msh6, Msl1, Msl2, Msrb1, Mtch1, Mtch2, Mtf2, Mtfmt, Mtfr1, Mtfr1l, Mthfsd, Mtmr12, Mtmr14, Mtmr6, Mtpn, Mtres1, Mtrr, Mturn, Mul1, Mus81, Mxi1, Mycbp, Mycbp2, Mydgf,
Myl12a, Myo1d, Myo9a, Myo9b, Myorg, Mysm1, Mzt2, Naa12, Naa16, Naa25, Naa30, Naa35, Naa40, Nab1, Nabp1, Nagk, Nampt, Nanp, Napepld, Nars2, Nat10, Nat9, Naxd, Naxe, Nbeal1,
Nbeal2, Ncapg2, Ncaph, Ncbp1, Ncbp2, Ncbp2as2, Nckipsd, Ncoa4, Ncoa5, Ndel1, Ndfip1, Ndrg1, Ndrg3, Ndufa10, Ndufa11, Ndufa13, Ndufa6, Ndufa8, Ndufaf4, Ndufaf7, Ndufb4, Ndufb6, Ndufb9, Ndufs5, Ndufv1,
Nectin2, Nek3, Nelfa, Nelfcd, Nelfe, Nemp1, Nf1, Nfat5, Nfe2l2, Nfkbie, Nfkbil1, Nfx1, Nfya, Nfyb, Ngly1, Ninj1, Ninl, Nip7, Nisch, Nkapl, Nkiras1, Nkiras2, Nln, Nme1, Nmnat3,
Nmrk1, Nmt2, Noa1, Nob1, Noc2l, Noc3l, Noc4l, Nol8, Nolc1, Nomo1, Nop2, Nop58, Nop9, Notch1, Npat, Npc1, Npc2, Npcd, Npm1, Nptn, Nras, Nrbf2, Nrdc, Nrtn, Nsfl1c,
Nsmce2, Nsun6, Nt5c3, Ntan1, Ntn3, Ntpcr, Nudcd3, Nudt14, Nudt4, Nudt6, Nudt7, Nup107, Nup133, Nup153, Nup188, Nup214, Nup50, Nup54, Nup58, Nxf1, Nxn, Oard1, Ociad1, Odad1, Odad3,
Odc1, Odf2, Odr4, Ogfrl1, Ola1, Oma1, Opa1, Opn3, Or10aa1, Orai1, Orc4, Orc5, Osbp2, Osbpl8, Ost4, Ostf1, Ostm1, Otub1, Otud1, Otud3, Otud7b, Otulin, Otulinl, Oxsm, P4ha1,
Pa2g4, Pabir1, Pabpc4, Pacrgl, Pacs1, Pagr1a, Pagr1b, Pak2, Pam, Pan3, Paox, Papss1, Paqr3, Pard3, Pard6g, Park7, Parp6, Paxbp1, Paxx, Pbdc1, Pccb, Pcf11, Pcgf3, Pcgf5, Pcid2,
Pcif1, Pcm1, Pcnp, Pcnx4, Pcsk7, Pcyt1a, Pcyt2, Pdap1, Pdcd6, Pdcl3, Pdhx, Pdik1l, Pdk1, Pdlim5, Pdp1, Pdrg1, Pdxdc1, Pdxk, Pelo, Pelp1, Per1, Per3, Pex10, Pex11a, Pex5,
Pfas, Pfkfb4, Pfkp, Pgam1, Pgbd5, Pgls, Pgm3, Pgpep1, Pgrmc2, Phf1, Phf19, Phf20, Phf23, Phf3, Phf7, Phlda1, Phlpp1, Phlpp2, Phrf1, Pi4k2b, Pi4ka, Pias1, Picalm, Pigm, Pigp,
Pik3c2a, Pik3r4, Pim3, Pinlyp, Pip4k2c, Pitpnb, Pja2, Pjvk, Pkd1, Pkp2, Plcb3, Plec, Plekha8, Plekhf2, Plekho2, Plk3, Plk4, Plod3, Plrg1, Plxnd1, Pmm1, Pmpca, Pnkd, Pnkp, Pnrc1,
Pofut2, Pogk, Pola2, Pold1, Pole3, Pole4, Polg2, Polh, Polk, Poll, Poln, Polr1d, Polr1e, Polr1f, Polr1h, Polr1has, Polr2b, Polr2c, Polr2h, Polr2j, Polr2k, Polr2m, Polr3g, Polr3h, Pomp,
Pomt1, Por, Pot1a, Pou2f1, Ppa1, Ppan, Ppdpf, Ppfia3, Ppfibp1, Ppif, Ppih, Ppil4, Ppm1a, Ppm1f, Ppm1g, Ppme1, Ppp1cb, Ppp1cc, Ppp1r16a, Ppp1r2, Ppp1r21, Ppp2ca, Ppp2r1b, Ppp2r2a, Ppp2r3a,
Ppp2r3d, Ppp3r1, Ppp4c, Ppp4r4, Ppp5c, Ppp6r1, Pptc7, Prc1, Prdx3, Prdx4, Prdx5, Preb, Prelid3b, Prex1, Prickle4, Prkab1, Prkab2, Prkcd, Prkcsh, Prkra, Prkrip1, Prmt3, Prmt7, Prmt9, Prorsd1,
Prpf18, Prpf3, Prpf39, Prpf40b, Prpf4b, Prpf6, Prps1l3, Prpsap2, Prr14l, Prr5, Prrc1, Prxl2a, Prxl2c, Psap, Psen1, Psen2, Psma1, Psma2, Psma3, Psma6, Psmb2, Psmb6, Psmb9, Psmc1, Psmc4,
Psmc6, Psmd14, Psmd5, Psmd8, Psme4, Psmg1, Psmg4, Ptbp3, Pten, Ptger4, Ptges3, Ptgr2, Ptp4a2, Ptpn1, Ptpn11, Ptpn2, Ptpn23, Ptprn2, Pts, Pttg1ip, Puf60, Pum2, Pum3, Purg, Pusl1,
Pwp2, Pxn, Pygb, Pygl, Qki, Qrich1, Qtman, Rab10, Rab11fip1, Rab13, Rab14, Rab18, Rab22a, Rab35, Rab3d, Rab3gap2, Rab3ip, Rab43, Rab5a, Rab5if, Rab7, Rab9, Rabgap1, Rabgef1, Rabif,
Rad21, Rad23a, Rad23b, Rad9b, Radil, Rae1, Ralbp1, Ralgapa2, Raly, Ranbp2, Ranbp3, Rap1b, Rap1gap, Rapgef6, Rars1, Rasa1, Rassf1, Rassf3, Rassf7, Raver1, Rbbp4, Rbbp6, Rbis, Rbm17, Rbm19,
Rbm22, Rbm38, Rbm4b, Rbm5, Rbm7, Rbx1, Rc3h1, Rc3h2, Rcan3, Rcbtb1, Rcor3, Rdm1, Recql4, Rell1, Relt, Rer1, Retreg1, Retreg3, Rev1, Rfc1, Rfesd, Rffl, Rfk, Rfx2, Rfx3,
Rgcc, Rgl1, Rgs12, Rgs9bp, Rhbdd2, Rhbdf2, Rhebl1, Rita1, Rlf, Rmnd1, Rnaseh1, Rnf114, Rnf130, Rnf14, Rnf149, Rnf166, Rnf167, Rnf2, Rnf214, Rnf215, Rnf220, Rnf24, Rnf44, Rnf7, Rnft1,
Rngtt, Rnpc3, Ro60, Rock1, Ropn1l, Rpa1, Rpap2, Rpe, Rpia, Rpl15, Rpl18, Rpl21, Rpl23, Rpl23a, Rpl26, Rpl27, Rpl27a, Rpl29, Rpl31, Rpl37, Rpl41, Rpl7a, Rpl7l1, Rpp38, Rprd1a,
Rprd1b, Rps11, Rps12, Rps15, Rps16, Rps17, Rps25, Rps27, Rps3a1, Rps6ka1, Rrbp1, Rrm2b, Rrp1, Rsl1d1, Rsu1, Rtf1, Rtf2, Rtkn2, Rtn3, Rwdd2a, S100pbp, Sacs, Sae1, Samd1, Samd8,
Samhd1, Sap30, Saraf, Sarm1, Sart3, Saxo2, Sbds, Sc5d, Scaf11, Scaf4, Scamp3, Scap, Scarb1, Scfd2, Scp2, Scrn3, Scyl1, Sde2, Sdha, Sdhaf4, Sdhc, Sec22a, Sec22c, Sec23a, Sec31a,
Sec61a1, Sec61a2, Sec63, Senp2, Senp3, Senp8, Serac1, Serf2, Serhl, Serinc1, Serp1, Sertad1, Sertad2, Sesn1, Set, Setd5, Setd6, Sf1, Sf3b2, Sf3b4, Sft2d1, Sft2d2, Sfxn2, Sgcb, Sgo1,
Sgta, Sgtb, Sh2b3, Sh3gl1, Sh3kbp1, Sh3yl1, Shcbp1l, Shf, Shld2, Shmt1, Shprh, Siae, Sik1, Sik2, Sil1, Sinhcaf, Sirt1, Ska1, Skic2, Skic8, Slain2, Slc12a6, Slc15a4, Slc16a10, Slc17a5,
Slc1a4, Slc20a1, Slc22a21, Slc25a1, Slc25a11, Slc25a15, Slc25a20, Slc25a25, Slc25a26, Slc25a32, Slc25a33, Slc25a39, Slc25a40, Slc29a3, Slc2a1, Slc2a13, Slc30a5, Slc30a6, Slc33a1, Slc35a5, Slc35e3, Slc35f5, Slc36a1, Slc38a12, Slc39a14,
Slc39a6, Slc3a2, Slc41a1, Slc41a3, Slc49a4, Slc61a1, Slc66a1, Slc66a2, Slc66a3, Slc67a2, Slc72a1, Slc7a6os, Slc8b1, Slc9a8, Slc9d1, Sltm, Slx4, Slx9, Smap2, Smarca4, Smarcal1, Smarcc1, Smc2, Smc6, Smchd1,
Smdt1, Smg6, Smg7, Smg9, Smim14, Smndc1, Smpd1, Smpd4, Smtnl2, Smu1, Smurf2, Smyd3, Smyd4, Snap23, Snap29, Snf8, Snip1, Snrpa, Snrpd3, Sntb2, Snx2, Snx21, Snx25, Snx29, Snx3,
Snx30, Snx8, Socs4, Sp1, Sp4, Spa17, Spast, Spata1, Spata17, Spata33, Spata6, Spcs3, Specc1l, Spg11, Spg7, Sphk2, Spidr, Spink10, Spns1, Sppl2b, Sppl3, Sprtn, Spry4, Spryd7, Spsb1,
Sptbn4, Sqle, Srbd1, Srd5a3, Srebf1, Srebf2, Srfbp1, Srl, Srpk1, Srpra, Srr, Srrd, Srrm1, Srrm3, Srsf2, Srsf4, Srsf9, Ssc4d, Ssh3, Ssmem1, Ssna1, Ssr1, Ssu72, St6galnac4, Stambp,
Stard5, Stard9, Stau1, Stim1, Stim2, Sting1, Stk11ip, Stk16, Stk3, Stk32c, Stk38, Stk38l, Stk4, Stk40, Stn1, Stom, Strada, Strap, Strbp, Strn3, Stx2, Stx4a, Stx6, Stxbp1, Stxbp3,
Styk1, Styx, Styxl1, Sub1, Sufu, Sugp1, Sugp2, Supt3, Supt4a, Surf6, Susd6, Suv39h2, Svbp, Syf2, Sympk, Syncrip, Syne2, Synj1, Synrg, Syp, Sys1, Szrd1, Taco1, Tada1, Taf12,
Taf1a, Taf4, Taf4b, Taf7, Taok3, Tap1, Tars1, Tatdn1, Tax1bp1, Tax1bp3, Tbc1d1, Tbc1d13, Tbc1d15, Tbc1d17, Tbc1d2, Tbc1d20, Tbc1d23, Tbc1d24, Tbc1d31, Tbc1d8, Tbcc, Tbck, Tbl2, Tbp, Tbrg4,
Tcaim, Tcf4, Tcf7l2, Tcirg1, Tcof1, Tctn1, Tdp1, Tdp2, Tdrd7, Tecpr2, Telo2, Tent2, Tent4a, Tesmin, Tex10, Tex2, Tfam, Tfb2m, Tfdp1, Tfg, Tfrc, Tgm1, Thap12, Thbs4, Them4,
Thnsl1, Thoc1, Thumpd3, Tia1, Tigd5, Timcc, Timm29, Timmdc1, Tiprl, Tln1, Tm2d3, Tm9sf2, Tmcc1, Tmco1, Tmco6, Tmed2, Tmed4, Tmed7, Tmem106b, Tmem106c, Tmem116, Tmem120b, Tmem126b, Tmem131l, Tmem135,
Tmem14a, Tmem158, Tmem167b, Tmem170b, Tmem175, Tmem177, Tmem19, Tmem192, Tmem209, Tmem219, Tmem222, Tmem223, Tmem230, Tmem263, Tmem33, Tmem39a, Tmem41b, Tmem50a, Tmem63b, Tmem65, Tmem87a, Tmsb10, Tmx1, Tmx4, Tnfaip3,
Tnfrsf9, Tnpo3, Togaram1, Tom1, Tomm20, Tomm40l, Tomm6, Tomm7, Top1, Topbp1, Tor1aip1, Tor1aip2, Tpk1, Tpm1, Tpp2, Tpr, Tpst2, Traf5, Tram1, Trappc10, Trappc2b, Trappc2l, Trappc3, Trappc4, Trappc8,
Trappc9, Trib3, Trim3, Trim35, Trim36, Trim37, Trim41, Trim59, Trmo, Trmt11, Trmt112, Trmt6, Trnau1ap, Trp53i13, Trpm8, Tsc22d2, Tsg101, Tsga10, Tspan15, Tspan17, Tspan2, Tspyl1, Tstd2, Ttc3, Tti1,
Ttyh2, Tubb5, Tubg1, Tut7, Twf1, Twf2, Twsg1, Txn1, Txn2, Txndc11, Txnl4a, Tyw1, U2af1, U2surp, Uap1l1, Uba3, Uba52, Uba6, Ubac2, Ubap2, Ubap2l, Ube2d2a, Ube2d3, Ube2g1, Ube2v1,
Ube2w, Ube3a, Ube3b, Ube4b, Ublcp1, Ubn2, Ubp1, Ubr4, Ubr7, Ubtd1, Ubxn1, Ubxn7, Uchl5, Ucp2, Ufsp1, Ugdh, Uhrf2, Uimc1, Ulk1, Unc13a, Unc45a, Unc50, Unc5b, Upf1, Upf2,
Uqcc4, Uqcr11, Uqcrc1, Uqcrfs1, Uqcrq, Urb1, Urm1, Uso1, Usp1, Usp12, Usp2, Usp20, Usp25, Usp28, Usp3, Usp31, Usp33, Usp34, Usp36, Usp38, Usp4, Usp42, Usp45, Usp53, Usp8,
Uspl1, Utp15, Utp18, Utp23, Utp3, Uvssa, Uxs1, Vac14, Vamp3, Vapa, Vapb, Vav2, Vdac3, Vegfa, Vgf, Vmac, Vmn1r4, Vps13a, Vps13c, Vps26a, Vps29, Vps33a, Vps8, Washc2, Washc5,
Wasl, Wdfy2, Wdhd1, Wdr1, Wdr18, Wdr35, Wdr37, Wdr41, Wdr43, Wdr44, Wdr45b, Wdr59, Wdr5b, Wdr70, Wdr75, Wdr77, Wdr82, Wdr91, Wdr93, Wdsub1, Wfdc3, Whr1, Wipi1, Wipi2, Wnk1,
Wrn, Wwp1, Xkr8, Xpc, Xpnpep1, Xpo5, Xpo7, Xpr1, Xrcc1, Xrcc6, Xrn2, Xtbd1, Yars1, Yif1b, Yipf2, Yipf5, Yjefn3, Yme1l1, Ythdf1, Ywhae, Ywhaz, Zbed4, Zbtb11, Zbtb12, Zbtb14,
Zbtb34, Zbtb43, Zbtb48, Zbtb49, Zbtb7a, Zbtb7b, Zbtb8os, Zbtb9, Zc3h12a, Zc3h13, Zc3h14, Zc3h15, Zc3h18, Zc3h3, Zc3h8, Zcchc8, Zdhhc12, Zdhhc13, Zdhhc20, Zfand1, Zfand5, Zfp12, Zfp213, Zfp27, Zfp28,
Zfp281, Zfp292, Zfp318, Zfp346, Zfp367, Zfp408, Zfp41, Zfp438, Zfp607b, Zfp628, Zfp639, Zfp646, Zfp65, Zfp658, Zfp664, Zfp668, Zfp672, Zfp7, Zfp706, Zfp719, Zfp740, Zfp746, Zfp764l1, Zfp771, Zfp784,
Zfp787, Zfp94, Zfpl1, Zfpm1, Zfyve16, Zfyve27, Zhx1, Zhx3, Zng1, Znhit1, Znrd2, Znrf3, Zxdc

Transcription factor: Pcna (proliferating cell nuclear antigen)
